# ATF3 (activating transcription factor 3) (part 4 of 8)

Organism: Homo sapiens
Source: GTRD 20.06
Method: at least one ChIP-seq meta-cluster of the factor in the promoter, -1000 to +100 bp from the transcription start site

Bound genes, continued:
AC134312.6, TRIM2, XKR8, AZIN1, ASPH, RBM15-AS1, ENSG00000270889, ENSG00000273485, TLR1, ZC3H12A, DTNB, PTGFRN, AC006450.2, FGF21, FBXO4, PRRT1, TCAP, ENSG00000282995, PPIAP30, MAP1A, PUS10, INPP1, GFPT1, AL033528.2, LDB3,
PICK1, ENSG00000236751, ENSG00000275559, NQO1, ENSG00000267764, LOC100128610, SCN3A, AC128709.3, VIRMA, KMT5C, ACTR6, PLK1, UBXN7, RPL13A, MRO, ENSG00000228076, LOC101929536, LOC124904701, CROCC, CDC42BPB, VLDLR-AS1, HSP90B1, SLC47A2, ENSG00000272277, APP-DT,
ENSG00000232202, CCDC18, FBXW9, RNF113A, AC016831.1, ENSG00000228933, COL4A5, ANKMY1, ENSG00000226209, EFL1, ENSG00000255050, CCDC6, ERMARD, ARHGAP42, RGSL1, KATNBL1, FXR1, ATP6V0A2, LRRN4, ENSG00000249141, ENSG00000235910, LRRK1, AP000936.1, P4HTM, SLCO4A1-AS1,
LINC01956, AVL9, C8orf58, VMA21, AL139807.1, GDAP2, OCSTAMP, ATOH1, MCF2L, ENSG00000236894, EXOSC7, USPL1, SRPX2, SYNDIG1L, PIP4K2B, NR3C2, CHST9, KLHDC8B, ZNF331, ENSG00000283533, AIFM2, SLC17A7, UIMC1, SCN4B, HGH1,
POLD1, BORCS5, MRPS18A, CATSPERE, GAS2, RAD1, CGAS, HYI-AS1, PROX1-AS1, MEX3C, STYK1, MIR194-1, MERTK, ENSG00000225216, DBNDD2, DENND5A, PIK3C2B, MCM8, NAA10, HMGB3, PBX3, FAM86HP, IL17B, PHKA2, POLR3A,
CCDC175, IKBKG, LINC01485, ZNF432, STAG3L4, RIPK1, AC104002.3, LURAP1, ENSG00000257221, KCNH1, MARCHF4, ENSG00000229407, SNORD15B, AC012358.3, ELOA2, TARID, SCPEP1, MMP12, KRTAP4-6, CMBL, CCDC157, PTEN, PRPF19, ITGA9-AS1, TBC1D12,
TUBE1, C4A, ID4, ENSG00000259580, ZNF181, HSBP1, ATP5F1A, AL645608.8, DVL1, LOC100652758, ENSG00000216621, DUSP1, NUP42, EVA1C, CELF2, ZNF74, CTNNA3, MIR7-3HG, NUP153, ATXN1, MICALL2, FGF14-IT1, PQBP1, HIRIP3, ENSG00000269388,
TRIM34, ENSG00000238058, ZNF793, CCDC194, SPNS1, RRAGC, PILRA, MORN5, TFAM, FADS1, ANXA1, ENSG00000213673, POLR2E, GTF2IP12, AC104417.2, GATA4, RIC8B, LDHB, AC109347.2, MRPL33, ZNF605, C1orf226, PPP3CB, DDX24, MALT1-AS1,
AL035404.2, CLASRP, CHPF, BIRC6, ENSG00000256248, PHOSPHO2, RPL5, OVOS2P, ANKRD40CL, AFG1L, PRKX, OGFR-AS1, RN7SKP50, RPS9P3, ADPRS, TPM4, UBXN4, FARS2-AS1, ALK, CEP76, VTI1A, POFUT3, TLE1-DT, EHD2, ZFP41,
RPL12P49, ENSG00000234629, MAGOH-DT, GIRGL, DCDC2B, ENSG00000259372, FBXL18, TMOD4, SARM1, AC022509.4, ATP6V1E1, ACADSB, AC133550.3, MIR4303, AL136131.3, ENSG00000243280, ADGRF1, NFIB-AS1, HSPB7, ENSG00000267751, ZEB2-AS1, ENSG00000254979, OSGEP, MTFR1L, KBTBD6,
CIBAR1-DT, ENSG00000230183, ENSG00000279235, DBN1, SH3RF2, ENSG00000253843, ENSG00000236255, SEPTIN2, BDH1, ECI1, AXL, ENSG00000233664, EPHB1, RPS3A, INTS6L-AS1, ENSG00000256514, PAFAH1B3, SLC35F3, SMAD5, PLEKHF2, MSLNL, PGLYRP2, AC003685.1, DTX2, PRPF40B,
XKR4-AS1, RPS29, AC012313.7, HMCN2, CCS, RPL22, ABI3, DNAJC19, AL162231.2, ZNF396, TMEM102, LINC00473, PCDH10, TXN2, ARF3, MPHOSPH6, EEF1AKMT1, ALDH7A1, ENSG00000257531, AC242426.2, RAF1, FLII, ZNF705A, ZNF33B, AC011518.1,
FAM86MP, LOC100419668, GABBR2, APCS, SP110, SEC61A1, CCDC88B, QSER1, FEM1B, LOC124903372, ZNF484, PDCD6, GMPR2, PGRMC1, AC010327.5, IGHV1-3, C1orf21-DT, SMG1P1, RAPGEF2, ENSG00000249293, ACLY, LINC01970, RSAD2, ENSG00000230530, ACAT1,
LEF1, SCOC, AC034206.1, VAX2, KMT2A, NAV1, AC005828.5, ZNF414, ZBTB20-AS5, ARX, ENSG00000234062, LENG8, HBE1, RLIM, ENSG00000261485, MSN, TP53TG1, GUCY1B1, KAZALD1, YBX3, HBEGF, YWHAG, SLC8B1, ENSG00000251396, POLQ,
MAP3K5-AS1, ENSG00000180610, BRD3OS, GGPS1, GNPDA2, CPLX3, ENSG00000260702, PRELID3B, TMSB4X, CRIM1, DAD1, HAAO, RFC3, MIX23, CPD, LINC03040, EEF1A1P34, ENSG00000226239, DDX49, CA12, NCBP3, SAFB, FTMT, FAM91A1, SHLD3,
GNPTG, ENSG00000226803, AC073389.1, AC103591.3, TSPYL1, ENSG00000261416, INTS15, DRC10, RNU4-47P, KRTCAP3, LINC02056, LINC02124, STK32B, SLC41A3, CHAMP1, MAGED1, BMP1, ITGB2, LOC101927468, ITGB5, ATP5F1B, MGLL, ENSG00000215464, PPIP5K2, ALG12,
AKIP1, ENSG00000259054, EIF5A2, ZNF214, MCMDC2, FAM86JP, ETV1, PITHD1, KCNK5, SLK, GSTP1, BLTP2, ENSG00000283528, FRMD3-AS1, ZNF518A, UBL4A, GC, RGS3, POLR3B, HOXB9, FAM241B, RNA5SP243, ATP2A3, PRKCQ-AS1, PXT1,
CHSY1, ZNF28, DDX52, ENSG00000230731, CD2AP, ENSG00000273796, SIM2, ALOX15, MRS2, ENGASE, SPOPL, TIAM1, GPR176, ELOVL5, ENSG00000272815, CDRT15P3, TRCR1, ENSG00000235994, STOML2, FER, HADHB, ENSG00000264458, TRIO, DHX16, ENSG00000269646,
RBM15B, TRIM29, ENSG00000224671, UTP14A, KARS1, AC079790.1, ELOC, RP9P, ENSG00000278400, SNX18, LCN8, HIBCH, LONP2, ENSG00000260007, DDOST, ENSG00000260778, ATP1B1, RACK1, TLR5, ABCA9, ENSG00000281501, PDE9A, PIN4, JMJD6, ENSG00000251526,
SYT1, FAM186A, MCAM, TPRA1, LINC01354, OPRM1, ATXN7, ERVE-5, MIR548H3, NEUROD1, WDR17, USP2, TMEM95, SLC25A24, NRF1, DPP4, LINC00254, MRPL36, ERICH6-AS1, DDX18, MGAT4C, PLA2G4C, RPS19, SPATS2L, PSMD4,
JMY, DSC2, FAM120A, PPT2-EGFL8, SRP14-DT, UQCRC2, PRKD1, GRIFIN, NPPA-AS1, AC084018.2, LLGL2, BCKDHB, ENSG00000280362, TMEM106B, NUFIP2, PRKAB2, GADD45G, ENSG00000280040, RANBP2, DMAC2L, AC007599.2, MAGI1-IT1, OSGEPL1-AS1, MARCHF10, H2AC15,
NXN, LRRC56, ZFP28, MTHFD1, AC011455.1, ENSG00000249776, VWA5B2, ORC3, POM121L9P, MRTFA, DNAH14, ENSG00000283580, SQOR, ACTR3, ABCB10, PACS1, ENSG00000226604, RILPL2, PRSS55, LINC02777, RNF123, ENSG00000255198, ENSG00000242770, SP3, TMEM39B,
WASHC3, CRPPA-AS1, NOTCH4, LOC124903031, TBC1D9, CIAO2A, ENSG00000230098, MAPK1IP1L, ENSG00000261045, RPP40, AC008738.1, TAF7L, METTL18, LCA5, ATF6, RPH3AL, NDUFB7, ENSG00000270896, SMNDC1, INTS5, UGGT1, LOC105371824, ZNF565, ENSG00000244239, CES4A,
SERPINB7, GOLGA2, PARP10, SLITRK3, PODXL2, LINC00578, NISCH, ENSG00000256902, ANTKMT, RNU6-859P, ENSG00000264845, AL353622.2, AC087388.1, ERBB4, GARIN1B, AC026785.3, VCP, AL512604.3, MEGF11, ENSG00000280571, TTC5, RPL36P1, PRKACB, CNOT3, FRG1-DT,
TONSL, ENSG00000227018, YIPF2, DLC1, SH3PXD2B, ZC2HC1A, BCL10, MIR6068, PDK2, APTX, ZNF18, SLC31A1, PAXIP1, ASAH2B, CAPRIN1, CDC27, QPCTL, ARHGAP29-AS1, ENSG00000230339, IQGAP3, ENSG00000255533, ENSG00000255045, ENSG00000283263, DNAJA4-DT, ENSG00000264187,
ADAP1, LITAF, ARID3B, RPS17, AP2S1, CCDC112, LMBR1, C9orf43, SPATS1, GRIA2, TTC6, SNORA14B, NIPSNAP3A, HARS1, LAMP3, LINC02142, CIAO2B, ADAM28, ASB14, AP005131.3, ZNF860, LINC02028, SCO1, ANKLE1, AP000432.1,
ENSG00000253553, DIO2, GALE, AKAP11, POGZ, MIR3678, LOC101928924, FAM107A, LINC01944, GNS, IZUMO4, TIMM50, LINC02193, NEO1, ENSG00000186301, AC100778.3, ENSG00000260219, ZNF790-AS1, ENSG00000280017, ST6GALNAC5, HTR7, FTCD, TUBG2, DNMT3A, TEC,
AC131934.1, TMC5, TRMT61A, RNPEP, RNF138, ZDHHC16, AL137856.1, AC004817.3, MEX3D, ENSG00000258773, EIF3M, ENSG00000279962, UGDH-AS1, KLK7, HNRNPL, GNB2, EOLA1, ETF1, NOL8, HOXB6, BUD23, CLNS1A, APOOL, ENSG00000181101, AC002368.1,
KRABD5, LRRC47, ZNF230, CHEK2, RAB24, LOC105376060, TRBV20-1, UBE2D1, SEMA3F, CEP55, RIF1, MIR6769A, ENSG00000224653, AC020891.1, INTS2, GREM2, LINC01352, CRYBB1, GUCY1A2, LIN9, ALG2, LINC01962, TRAV40, ADPRM, PSD,
GON7, AC021549.1, ENSG00000230039, ENSG00000156273, ENSG00000275294, ZBTB46, RNA5SP68, FLCN, TAGLN, ZNRF2, NUDT14, TICRR, PLCZ1, AC006511.4, COL1A1, ENSG00000223478, IDUA, WDR3, AC016257.1, HSD17B6, NKX3-2, ENSG00000176007, ENSG00000249746, AC092295.1, ENSG00000280331,
MST1L, DNAJB4, HIBADH, ZNF426-DT, GRAMD4, UBE2G2, CCT6A, LINC00870, SERPINC1, PTPN6, SLC6A8, METTL4, IFI16, ATP6V1F, NECAB1, TH2LCRR, MIR3661, IKZF4, PGM1, SH3KBP1, EXOSC9, TAC4, ZNF736, AC090559.2, LGALS1,
ENSG00000237301, ENSG00000227014, LINC03009, AGBL3, LINC01567, CYTL1, NDUFS3, CDIP1, RNA5SP18, NDP, ENSG00000235214, TMED5, LOC317727, TMEM97, ZNF805, MTHFD1L, USP3-AS1, LAMB1, ENSG00000278862, USH1C, TTLL7, SGCB, SSB, PEF1, NDUFB3,
ENSG00000258851, KCNA6, RPUSD4, E2F4, CTNNBIP1, SPTAN1, RFT1, PFDN1, KRTAP19-5, ENSG00000251298, LGMN, TAFAZZIN, LZTFL1, LOC124900193, SMG7, AL139420.2, STX16, APPL2, KCTD16, RNASEH2A, RN7SL624P, AKAP1-DT, ENSG00000267852, AC005912.2, MAGT1,
PARN, DGKD, MIR4449, CYSRT1, NFX1, ZNF688, RIDA, GNA12, TMEM205, CUTALP, MICA, SLC16A3, MIR3651, AC099811.5, SH2D6, FAM114A1, ATP8B1, SNU13, DUT-AS1, ANGEL2, GPX3, CATSPERD, MIR4285, MIR3180-5, RRS1,
GLIS3, CALU, CIDEB, TEAD3, TMPRSS6, EIF2B4, ENSG00000248491, MTCO3P12, RASSF1-AS1, LINC00466, TRMT9B, NR6A1, SETD1A, ENSG00000235663, CENPE, CFAP263, AC113615.1, ANO10, SPAG1, AC005972.3, MAML1, ENSG00000274293, CPNE3, RAD21-AS1, RNU2-6P,
RNU1-108P, ENSG00000227486, FAM53B, ENSG00000238166, LOC101926907, RNU4ATAC, LZIC, TNPO3, CRACR2B, DEPDC1B, TOM1L1, ENSG00000217643, ESF1, HBP1, PHLDB1, WNK4, JAKMIP2, ENSG00000259557, TRPT1, CAPN5, COL12A1, ENSG00000232736, ENSG00000273129, CCDC170, KTN1-AS1,
MPG, RDH10-AS1, CP, LOC101927702, AP005273.1, ENSG00000228624, RNU6-268P, SIPA1, SLC25A27, ENSG00000223984, SP5, SACS-AS1, CNGA3, NSMCE2, SNX1, MIR4521, SH3BP5L, MIR137HG, ADISSP, ENSG00000230021, CC2D2A, THOC2, RRN3, ENSG00000223635, CEP19,
ENSG00000252211, APCDD1L, ARMC5, ELP6, AHCYL2, PPM1N, ENSG00000227702, SNCAIP-AS3, CCR10, CRCP, LINC02798, HMGA2, PRSS30P, PHOX2B-AS1, INTS3, LNCTAM34A, DCDC1, KRT8P50, CEMIP, MRPL22, NFATC2, INHBE, LOC102724323, LCIIAR, CTSF,
NSMCE4A, LINC02615, AC128687.2, FAM107B, AC084030.1, ENSG00000243085, LINC02454, MECR, PLCD3, ENSG00000260430, LRRC2-AS1, BTNL12P, DECR2, ENSG00000260608, ATG101, ENSG00000272562, RPL7L1, PRTG, ERI2, ENSG00000204434, ENSG00000250910, ENSG00000228340, EEF1D, H2AZ2, MMAB,
IL31RA, TSHZ2, FIBP, APP, ENSG00000198106, AC233280.1, AC040904.1, ENSG00000256035, RHOXF1P2, LRIG1, FAM53A, RSPO2, ENSA, TPRKB, ENSG00000271581, WEE1, PPP1R21, KCTD21, RNF215, ENSG00000225205, FRG1FP, ENSG00000212127, IL6ST-DT, ZNF862, HCK,
SIAH1, RAG1, P2RX4, THBS4-AS1, CD274, PSD4, AC012081.1, ZNF276-AS1, BAIAP2L2, MIR4503, ENSG00000235040, TNKS2, KICS2, AC009093.2, AC063926.1, MYH9, SLIRP-OT1, ATP6V1H, PNRC1-DT, EFNA1, LITATS1, SNORD114-18, MGA, CDV3, SLC26A8,
ENSG00000242154, PRADC1, VARS1, UTP25, LMNB1-DT, GLG1, NME2, AC018521.2, AC008080.3, LINC01635, GASK1A, EREG, ENSG00000235647, PIERCE2, ENSG00000246250, ENSG00000234589, CIAO3, CCDC140, ROBO4, LINC00654, THBD, PRMT9, SLEAR, SORD, ODR4,
AC121493.1, SEPTIN4-AS1, AC008083.2, ENSG00000234690, MRPL21, TSC22D4, SLC66A1, RPS10-NUDT3, LINC02098, COLEC11, ZNF589, TRIOBP, TOR1AIP2, AC092944.1, PHETA2, TMEM135, DORIP1, TUT7, AC090510.2, GET3, ENSG00000253822, GNAZ, KCNA2, SNORD104, MIR7155,
ORAI3, TOMM7, GYPC, MIR762, AC002310.4, ZDHHC6, QKI, ENSG00000279410, RPL10AP6, ESRP2, ENSG00000250603, COMMD2, STEAP2, NAGS, MCEE, ENSG00000267767, AC005280.1, ENSG00000274922, SOX13, FAM237A, BOLA3-DT, GDPD1, ACTR8, POC5, SYT7,
SLC25A37, SNAPC4, ATP5MFP7, LSR, ATP5ME, POLR1F, AC005008.2, ZNF667, ENSG00000223768, NEK8, AL391069.3, TMEM106A, MATN2, NEK6, PRPF39, HEG1, PACSIN1, LENEP, AC074135.1, ZSCAN9, LOC124902108, SNORA7A, PRKACG, HELLS, ENSG00000259899,
LCDR, RIPK2, NEGR1, CCDC88C, TPRX2, DAXX, ELOVL7, ENSG00000275419, TRBV10-2, TAX1BP1, RAI1, EDNRB, PDPN, FNDC7, TSLIG2, GLYAT, ZBTB43, WNT7A, AC104506.1, SAG, TAF3, ACOT6, CIC, ATG5, SPTBN5,
ICMT, CHD1, ABCG5, ENSG00000259195, ENSG00000241627, LMAN1L, SMIM7, WT1-AS, ATP11B, RRAD, ENSG00000242736, ENSG00000234709, TMEM63B, ZNF471, THG1L, CDRT4, NCR3LG1, GDF11, DTHD1, ENSG00000265342, ENSG00000250600, ACVR2A, RSL24D1, GEMIN6, PANK1-AS1,
LRRC57, H2BC4, AC079075.1, SLC35A1, ENSG00000183674, NGLY1, MIR320A, NR2C2AP, GAREM1, MIR4276, AC105020.6, LOC124903523, MIR6860, AC087623.3, SYNGR1, SYNGR3, PLA2G6, AC027237.4, GEN1, PRR5-ARHGAP8, LINC01278, ENSG00000217746, ENSG00000270405, PPP1R18, PALM2AKAP2,
RNA5SP493, CCDC122, GRIA4, HACE1, MYBL1, PDK3, PIK3C3, PLCL1, MIR126, TJP1, ENSG00000258674, KIF15, SACK1G, DNAJC4, ZGPAT, RN7SKP241, WDR7-OT1, ENSG00000262801, CNPY2, BAZ1A, SMIM26, AADAC, RHOBTB2, MAPK12, ACTB,
ENSG00000267188, ENSG00000277981, HIPK1-AS1, AC068205.2, ZNF524, FLYWCH2, HEATR1, SFRP1, UQCRQ, ANXA3, C11orf98, TM2D1, ZNF335, TTC36, AP000777.2, PHC1, LOC105371430, ABCC10, ANGEL1, ENSG00000257379, REL, PSMD7, DIO3OS, CEP120, HSPBAP1P1,
DESI1, DAAM2, ENSG00000228242, KYAT3, MYO6, AC008897.3, ENSG00000279907, SEPSECS, RECK, CCDC137P1, SREBF2, ZFYVE27, TMEM168, ENSG00000258989, TMEM116, ZNF277, PSMD2, ENSG00000283577, ENSG00000280302, AC005540.1, AC008622.2, PKIA, ABHD14A, LRRC32, RNA5SP215,
UBFD1, SDCBP2-AS1, RORA, VRTN, ENSG00000238279, METTL6, SESN3, ENSG00000245662, HEY2, COX11, TRIM66, IYD, ENSG00000172014, FBXL13, ZCCHC17, PSMA6, CRYAB, ALG9, ZNF837, LINC00665, VN2R10P, TASOR, WASHC2FP, ZNF559, H2AC14,
HECTD3, KLHL18, ZNF714, IFT54, TMEM68, AXIN2, RNA5SP84, ARF6, CRYBA2, ELOVL2, CTF1, ENSG00000204860, SACK1C, DNPH1, PRMT5-DT, THAP12, CDKN2AIP, TUBA4A, AL513165.1, TACC2, FBXO33, AL031665.2, TTC1, CIBAR2, ZNF574,
MAML2, LINC02257, ENSG00000244153, NOL11, ENSG00000224321, BLACE, EMSY, IL4I1, HAS2-AS1, MTCH1, ARFIP2, CHST7, ZNF45, LINC00539, COA1, MAP3K9, SLC38A12, H2BC17, UBE2Z, NRAV, CEP295NL, CNTROB, ENSG00000238165, DMXL1, POTEA,
NLGN2, ENSG00000246596, KRT18P16, ITPR2, PCSK2, LOC158434, CDH3, OSBPL11, MIR6090, GPALPP1, DLGAP2, TRAPPC5, TMEM92, RPL7P44, MINDY2-DT, ENSG00000226074, BTF3L4, AC015912.3, IRAG1, ENSG00000259265, ENSG00000253720, ENSG00000258655, ALDH3B1, SEC23A-AS1, ZSWIM9,
RNVU1-15, ENSG00000258168, TXNDC15, RPS28, ARMH4, FAM217B, RN7SL832P, ENSG00000255236, TTC39B, MYOM1, RGS9BP, RNA5SP478, DDX1, CSGALNACT2, KIAA2012, RB1CC1, SETD3, AC025048.1, AAMP, RBM23, ANKRD23, SHKBP1, ENSG00000276087, ENSG00000252284, STAT1,
ENSG00000260328, RPS3, UBE2G1, RNF6, CYP4V2, HP, RPS6, ENSG00000278966, EEF1E1, GTF2B, FAM149B1, RNU6-369P, PTENP1-AS, ID2-AS1, PIGA, ANXA11, NUDCD1, GAR1-DT, CDK5, MAP3K7CL, EFNA4, SH3D19, TCEAL8, PAN3, MPIG6B,
RASIP1, AC010761.5, GDPD5, CLHC1, PPP2R1A, DSG2, CCL26, CHML, UBN1, SGMS1, RNU5A-8P, LDHA, NUDT17, ST7-OT4, NFYC, RN7SL575P, UROS, HLF, CERT1, SNORA24B, FDXACB1, SLC25A30, ESRRB, SAV1, ENSG00000272459,
AP1G1, DDX11L5, ATP6V0C, ADGRA3, CCL22, HIST1H3B, ETNPPL, PHLDA1, MATCAP2, AC009487.1, ARMCX2, MOB3B, ATG4C, ABCC5, MICU2, MAU2, PDZK1, TNPO1, INTS7, ASPHD1, PRDM11, TAF12, TRIM54, LNCOC1, AC103925.1,
DNAJB12, CRB3, SLC26A2, CRACD, ADGRE3, ENSG00000223804, ASCC1, NFKBIL1, GFOD1, SLC19A3, CALCOCO2, B4GALT3, STARD4, LY75, RANBP3, DGAT2, MOGS, ENSG00000233396, ENSG00000251537, ZBTB14, TUBGCP6, DDX54, SLC38A4-AS1, CCNT2, CNBD2,
KALRN, ISOC2, VASH1, ZNF322, BCL11B, MIR4258, TRAPPC2L, AL031274.1, SPRY2, SFN, SPPL3, KANK1, AC009486.1, FOXRED1, AC027801.3, ENSG00000253455, OR10J6P, CARD8, SMARCE1, LINC00869, TSPAN3, AC123595.2, CGB1, HYAL1, MIR4514,
ZNF593, LINC00885, CARD6, CARD16, SHANK2, ENSG00000234784, DDC-AS1, GHRLOS, ENSG00000257622, PDE3B, GCC1, FANCL, PHAF1, UBTD1, ENSG00000258253, CD27-AS1, GPAT3, CENPBD1P, AFG3L1P, MAGEA11, NUDT6, FAH, SUOX, SPR, ZRSR2,
TMBIM1, C3orf38, DENND1B, SMYD5, AP001412.1, COMT, MED10, ENSG00000250860, ENSG00000223725, ABCC3, ACAT2, HCG25, SCAMP1-AS1, LOC105369558, ENSG00000225407, ENSG00000282996, CSTB, IGKV6D-41, ENSG00000259363, GNB1, OGFOD1, H2BC6, ENSG00000279329, ENSG00000257657, NADK2,
CDH2, FBXL9P, PUS7L, SLC44A3-AS1, SAMTOR, ADGRB2, RN7SL435P, FBXO30, TTI1, TNFRSF10C, RPUSD3, PXN-AS1, RBMS2, SCARNA16, TTC21B, SKA2, SH3GLB2, COL7A1, MEA1, CHMP5, SORD2P, AP1M1, AC026803.2, FLJ46284, ENSG00000248873,
NHERF1, RAE1, COPS2, ABTB3, MLEC, CENPK, ARRDC2, EFCAB11, RRP7A, ENSG00000254552, SNRNP40, OTP, ENSG00000236269, BHLHE40, KCND2, TKFC, CEACAM16-AS1, LINC02889, TRIM32, TMPRSS12, DDX39A, RBMXL1, POMT1, STMND1, OAZ1,
AMOTL2, IFT172, HILPDA-AS1, RNU6-1148P, UBXN6, ENSG00000259595, RNASEK-C17orf49, RALGDS, PRXL2C, KRTDAP, LRRC8D, EXD3, NECTIN4, AC005759.1, SYNJ2BP-COX16, APOH, PDE4A, MTSS2, TUT1, AC003986.3, ZNF517, AC022113.1, HNRNPA2B1, PDIA4, TAFA4,
RMP64, IGLV3-22, COL6A1, CDCA5, IRS4, KRTAP4-9, ENSG00000229204, NIPAL2, CDH15, TVP23B, BCL2L15, LINC02875, AP001619.1, GUSBP11, GSEC, OLFML2A, SMTN, AC104662.2, ENSG00000283411, FANK1, ENSG00000233766, CADM1, CAPN10, ENSG00000269181, MIR101-2,
HTATIP2, EYS, ENSG00000220804, NVL, MARK2, CEBPA-DT, GPC5, ENSG00000258179, NAT14, CYP24A1, DBIL5P, AC108673.3, SDHAP3, ZNF646, ENSG00000250448, PPP6R2, LINC02476, PIGG, TMEM167A, SMAD1, MSH5, YRDC, HSP90B2P, DYRK1A, LARGE1,
AL022318.1, AP5Z1, SRL, PIK3AP1, ENSG00000279806, PANK1, ARHGDIB, ARHGAP42-AS1, MYO5B, MIR8059, LOC124904631, PRRX1, STK32C, REDIC1, NECTIN1, NR2E1, TRUB1, ENSG00000258404, AC073263.2, ENSG00000249116, ZNF780A, PITX2, KBTBD12, ZNF280A, NKAIN1,
ENSG00000226510, ENSG00000231711, ENSG00000240180, ENSG00000249494, CTNNBL1, ENSG00000277941, OVCH1, TBL1XR1, AL357500.1, LINC01098, KIAA1614, FUT6, DAB2, ENSG00000261487, ZDHHC5, ENSG00000242073, MYH11, RGS20, FAM135A, RPL31P25, PPP6R3, TAT, TKTL2, SPTBN4, PLXNA1,
ANXA9, ENSG00000227492, NDUFS1, UBE2I, TMEM106C, ARPC1A, ENSG00000279048, ENSG00000260249, MACROD1, ENSG00000259164, ZBTB7C, LAD1, PROP1, LARP4, COQ4, WHSC1L2P, ZNF16, CYB5R3, RNA5SP304, MED28-DT, WDR72, ENSG00000260641, LINC00957, AL357078.1, ENSG00000151327,
UROD, TMPRSS9, DKFZP434A062, OBI1, ENSG00000226864, ENSG00000259409, TRIB1, CAND2, SHF, RAET1E, TRPC6P7, LIX1L, ZDHHC9, REV1, AL023803.3, ZNF490, KRT10, ENSG00000282527, PHYHD1, MIR3122, COL9A2, MRPL46, MAGI3, MIR6790, RAB10,
BFAR, WAPL-DT, KRT79, RASSF2, RARRES2P6, HIC1, AC010913.1, ZDHHC1, DCXR, AC093702.1, CLN3, MANBA, RN7SL418P, BUB1, ARSL, ARHGEF15, AC092336.1, PADI4, BSCL2, MYBBP1A, AL354674.1, ENSG00000272677, AK2, TBX15, SFXN4,
ENSG00000225779, ENSG00000231441, ENSG00000234699, ZYG11A, PLK4, EIF4H, ZBTB49, S100A10, AC135279.4, KC877392.1, AC073842.2, AARSD1, RN7SL87P, AC008686.1, SUSD5, METRN, ENSG00000250349, AP003396.3, WHAMM, LOC100271832, RN7SKP168, CDCA2, RUNDC3B, CEROX1, KAT14,
PGAP2, RPL27, GOT1, PAXBP1, ENSG00000227205, SLC25A15, STIP1, DOC2A, CCN3, OBSCN-AS1, LSM6, FAM20C, LINC03223, TYW5, ENSG00000223396, NEDD1, SPIN4, CPLANE2, FKBP1A, ATXN1L, NAPB, CDCA4, ENSG00000244479, ENSG00000256982, RGS7,
HGSNAT, NAMPT-AS1, CORO7, APOL3, AFG2A, AL162595.2, ANO7, LINC00052, ENSG00000249996, GPM6A, ENSG00000276528, INPP5B, SNHG20, ENSG00000213438, TMEM266, IGLV3-21, RNU2-55P, H2BC5, ERLEC1, AL161772.1, TMEM231, ASTILCS, CFI, NCOA2, PTPRQ,
PAIP2, IGSF8, MED26, TMEM272, TNFRSF8, NFATC3, FAM222B, ENSG00000237494, AC098868.1, AC008543.5, BLTP3A, CDH18, IRAG1-AS1, C1QTNF1, HOXD3, NTM, ENSG00000261348, RCCD1, ZNF264, LINC00662, MOCS2-DT, GMDS-DT, TRBV14, ENSG00000240050, ZNF302,
PRRC2B, ENSG00000268723, CDK2AP2, LHFPL5, RPS16P1, AC026316.2, GALM, GRAMD1C, NEK11, GSR, ZFYVE16, BRD3, UCA1, ENSG00000257303, EIF3KP3, ZC2HC1C, AC009487.3, ABHD14A-ACY1, MIR3926-2, ZNF84, GATA5, ENSG00000228928, GPS2, MTHFSD, SERPINB8,
RAD51B, PUM1, TOMM40L, PLSCR4, SELENOH, PCYT2, ENSG00000261711, ENSG00000279431, ZNF598, ANO2, ENSG00000226652, PSMD6-AS1, USP46, ZNF774, CAMK1G, LOC124904154, EIF2B5, CD79B, ENSG00000274605, PLEKHG1, TSPAN18, ZNF687-AS1, ZNF358, LRP6, CALR,
LINC01411, ECM2, ALG14, SMIM29-AS1, ENSG00000256098, PARP16, EPB41L4B, HOXD11, VIM, GATB, RPS2P42, ENSG00000213888, AC027682.4, IL12A-AS1, KCTD20, WHRN, DOLK, COQ6, RAB2A, HDAC7, ENSG00000264772, LINC00838, AC136475.5, LOC100128770, RN7SL757P,
PER1, H4C1, SLCO1B1, NSUN4, AGK, AGAP2-AS1, ENSG00000258924, PTPRD, GAPLINC, TPRN, ZDHHC8, ENSG00000225969, ERCC2, WFDC3, SLC2A1-DT, ENSG00000271338, TSPEAR-AS1, CD247, NOL7, DAAM1, KRAS, USP37, LCN6, PNMT, NKAIN4,
SPINDOC, AC013724.1, HNF1B, MT1JP, LYNX1, ICMT-DT, SGTB, BMP2K-DT, AC009093.6, CFAP99, SLC24A1, ENSG00000227398, CCDC30, AC023389.1, TANGO2, PIGC, PLA2G2A, IQCK, CTNNB1, WDR62, ENSG00000261461, MXD1, PCDH1, PTPN23, PHLPP1,
BATF2, SPHK2, SARDH, KLF13, RNU4-1, SLC25A44, GCC2, LACTB2, DOK3, KIFC2, COQ8B, ENSG00000233247, AC016717.1, ENSG00000226745, RNU5B-1, NAF1, PDCD7, LURAP1L, DAGLA, THEMIS2, ENSG00000105988, C17orf100, VAV1, LCTL, GEMIN2,
TMEM86A, DLAT, ENSG00000261233, RUFY1, OAT, MYLK, CRELD2, VTN, ENSG00000266373, JAM3, P2RY8, MRGPRF, DCAF8-DT, ENSG00000254450, DERL2, ANAPC13, KMT5A, VAPA, ENSG00000228350, AC092720.1, ITGB1, HNRNPLL, VPS37B, ZNF652-AS1, RAD54L,
AL392086.1, THOC1, ENSG00000237268, ENSG00000260905, CARD9, THOP1, TRIM52, AC125494.1, SYTL2, LINC00572, MT-TF, MTA2, CASP2, NECTIN2, RAB32, ENSG00000235415, RPS11, DHRS4L1, HTT, AC246785.3, AL021408.1, AC004917.1, LINC01148, DDR1, SH2D5,
MAP3K20, AC083880.1, CXorf65, PTCHD1, BMP8A, CLN6, NLE1, AC079834.2, SNCAIP, MTCO3P47, BCAN-AS2, E4F1, PIEZO1, ZNF182, KRT34, SFXN1, RSPH1-DT, EIF5, ATL2, AP003064.2, HOATZ, SREK1IP1, MAN1C1, ITGB8, RNU6ATAC,
FRMD6-AS1, LRRC8C-DT, UBE2R2, MAP2K5-DT, GTF2F1, ENSG00000271888, BICRA, ENSG00000269019, AL121820.2, CARMIL2P1, SNORD114-28, STRC, TOR1A, ASNS, DAPP1, AL031428.1, TRAPPC14, NDUFAF5, ZNF549, MIR5091, ENSG00000280265, ENSG00000253320, PRICKLE2-AS3, RELT, WDFY3-AS2,
UBE4A, LOC105373418, DLK2, RNU5A-1, TRAM2, CDH5, FBRS, LRP10, FMR1-AS1, AL160313.1, DNAJC1, FAM87B, FSD1L, ENSG00000279063, MAP4K3-DT, ARHGAP4, HSPA5-DT, ATP2B4, CANT1, CTNNA2, AXIN1, RNU6-259P, PHIP, ABCA17P, SLC27A2,
MYOM3, EEPD1, GATAD2B, PPM1K, METRNL, EIF2B1, POLR3G, CCL27, ENSG00000232742, C11orf58, RNY4, TRIM7, PPP1R26, SF3B5, MBL1P, SLC35E2B, CCDC89, MIR7974, LINC01914, ZNF470-DT, GOLGA2P5, TLCD5, LOC124900179, EBLN2, BIK,
HERC4, ENSG00000272994, ENSG00000267778, CNTN2, TDG, AMZ2, SLC35E4, CCDC171, SCRN2, ENSG00000217041, MAGI2-AS3, CREBL2, AC093732.2, ASNSD1, ENSG00000277553, TNRC6C, RNA5SP85, ENSG00000230185, M6PR, FAM149B1P1, ZNF594, ENSG00000277524, STRA6, RMP24, CCN1,
TEDC2-AS1, NDUFA13, SLF1, BRK1, TTC17, ENSG00000268266, FFAR3, RPTOR, OVOL1-AS1, ZNF229, TRAPPC2B, MIR1343, TRAJ23, TMEM175, PCOLCE2, FAM114A2, LMTK3, AC114489.1, LINC01194, ENSG00000111671, SMAD3, FAAP100, FKBP2, PDPK1, CILK1,
OXTR, ENSG00000231188, CMTM4, ENSG00000255508, ENSG00000254099, AP004609.3, KIF23-AS1, TEPSIN, UBA6, RPS15, AC005225.2, ENSG00000254680, MIR765, PSMA2, GARS1, MSX1, C8G, SP4, SLC38A7, KRT80, PMP22, AC025280.1, PPP1R14B-AS1, AL359555.1, TRIM44,
OOEP, CMPK1P2, OCEL1, MT-RNR1, PVRIG, TANGO6, HMGXB3, CSPG5, ENSG00000259699, ENSG00000279753, ENSG00000268510, CEP89, ZNF550, RNF39, USF2, AFG2B, RAPH1, BDNF, STOML1, AC011676.4, ENSG00000233437, FST, MAP3K9-DT, GRIK2, PLAC9,
NDUFA11, AC093916.1, AC092119.2, AC091965.1, CAPN2, TMEM67, NPPA, ZNF398, PTCD1, CTSA, SLC35D1, TMEM126B, ENSG00000264545, ARL14EPL, MTDH, C18orf32, KLRK1, ENSG00000271855, MIR128-1, SYNCRIP, ENSG00000272524, IL16, CHM, KANK2, ACP7,
ZNF622, ENSG00000251670, AASDH, OTUB2, CNIH2, EED, MYO9A, CDK16, ARHGEF11, FLT3, RPH3A, MBTPS1, SLC35B4, TUBGCP4, POLR2J3-UPK3BL2, SNHG31, AC137834.2, CARM1, CST6, SAYSD1, LINC00933, TXNL4B, MEF2C-AS1, TTC7B, AC022182.2,
NICN1, PDE4B, AL358613.2, SPRY3, FZD5, ATL1, CAB39, ZBTB5, L1CAM, HSD17B14, AL691459.1, BRINP3, ARHGAP23, BOLL, TTC21A, C17orf75, TAF1C, SNORA16A, CCDC60, GCLC, MON1A, GAR1, NUP133, GLRX5, ENSG00000261190,
VHL, ATP6V1D, ENSG00000213904, ENSG00000182621, MIR607, ENSG00000235534, MT-TI, ENSG00000258677, SNX25P1, LOC390332, GMEB2, ENSG00000230710, SH3BGR, FITM1, LRRC28, FAM47E-STBD1, NCOA7, RABGGTB, CRTAP, ENSG00000262099, ENSG00000255992, ENSG00000235354, ZDHHC7, MIR548AL, RNA5SP333,
WASL-DT, LINC01775, APOBEC1, SLC17A9, PLD2, UBE2Q2P12, AFTPH, CLCN1, CDK10, SLC6A13, MIR2117HG, PYCR3, TACO1, ARFGEF1-DT, LINC01762, AUNIP, AC090948.2, ENSG00000260729, METTL13, LOXL1-AS1, COX6C, ENSG00000203706, TENT4A, LUZP1, AL512357.1,
SEC14L4, CDC16, BCRP2, LINC00964, SKAP1, ATAD2B, LINC00886, EXOC3L2, PTPN2, MIR550B1, BPESC1, ARMCX6, ENSG00000237646, MGST2, CLCN4, GTF2H4, BLCAP, ENSG00000263884, MED16, ATP6V0B, TNFRSF14, BDH2, CDC6, EEIG2, AD000671.3,
GS1-24F4.2, ZNF282, LIPA, AKR7A2, ENSG00000272779, DDX25, ZNF526, EDF1, MAPRE3, AC126175.2, COMMD9, NUCKS1, CS, ANAPC4, DIS3L2, PSAP, CRYZ, PYGO2, AC124944.1, LOC107987282, SCAMP1, CC2D1A, RETSAT, CCNI2, MAP2,
SEPTIN7P13, MVB12A, MRPL24, JMJD8, AC007221.1, PKDREJ, BORCS7, CES5A, CYB5R4, ENSG00000257390, THEM5, AC025370.1, MIR16-2, ENSG00000279742, CSNK2B, SIRPA, LRWD1, HDDC3, UNC5A, WDFY3, TECPR2, ENSG00000260870, AC024028.1, CHI3L2, MIR760,
RPS6P8, LRFN3, C2CD2L, MIR3193, PYGM, NTAQ1, HCCS, SPP1, LINC02325, RASL10B, KLHL5, BDKRB2, TSEN54, NIF3L1, ZNF189, SPPL2B, AC018653.1, SOD3, LRRC37A6P, TMED2, RN7SL775P, LOC101928893, ODAD2, CCT6P2, BIRC3,
CCR7, ENSG00000280032, ZNF394, PLEC, TCERG1, PPP1R15A, ENSG00000280916, SERP1, DOP1B, AC092807.3, RN7SL525P, SLCO2A1, SYNE2, SUPT6H, ASF1A, RUBCNL, LDAH, KIF3B, MIR125B2, TAOK1, RBM45, AC064836.3, AL121906.2, UGP2, CD109-AS1,
ENSG00000271119, CHLSN, SLC25A1P5, RNU6-1300P, LST1, ATP5PD, PRKDC, GPR89P, TXN, DTNA-AS1, GBP7, HS1BP3, YLPM1, KRT78, PTCD3, CFB, ENSG00000236053, BNIP2, ENSG00000235522, XRN1, SUPT7L, PPP1CA, SPMIP5, LRRC20, USP7,
AC113146.1, ZNF271P, ZNF277-AS1, CCDC174, ELP3, NUMA1, MIR626, RPS6KL1, AQP9, LSM11, SDF4, FBXO31, GPRC5C, MYL3, STK17B, VPS54, MASP1, LCE3A, DLGAP2-AS1, ENSG00000260081, HPCAL4, GFM2, MB, YPEL3-DT, GRM1,
FKTN-AS1, ENSG00000229358, LINC01275, AC008763.1, NBR1, MCF2L2, LOC105373888, SF3B4, TRBV30, LRRD1, CCT6P1, NALF1, FXYD6, RAD9A, ENSG00000154874, APLP1, ZNF146, ALAS1, NCR3, ZNF799, NSMCE1, MRPS10, FRMD3, AL034428.1, CUEDC1,
MMP15, SLC71A1, DIAPH3, TMPRSS13, ENSG00000218180, FZD1, ENSG00000267059, ANG, TAMM41, AL513164.1, ENSG00000261635, RPL21P117, COX6B1P7, RNU6-563P, VPS41, IQCB1, HOXC5, CDC42EP1, SLC26A10P, ENSG00000248693, BNC2, ZBBX, MSRB1, SMO, ASS1P9,
FBXL20, CBLB, RPL37A, MRPL58, EGF, AL355297.3, ESYT1, SDHC, PCBP1, RN7SL346P, MORC2-AS1, ODAD4, MIR4999, AC004839.2, ENSG00000234041, SPRTN, TEP1, TMEM94, SLC27A1, SLC66A2, AC079801.1, AP000894.4, ZCCHC2, ZNF664, LAMB4
